MET (MET proto-oncogene, receptor tyrosine kinase)
Homo sapiens, KEA3, STRING library

Content: functional partners from STRING

Associated proteins (2362):
A1BG A1BG-AS1 ABCB1 ABCB4 ABCB5 ABCC1 ABCG2 ABI1 ABI2 ABI3 ABL1 ABL2 ACACA ACE ACKR3 ACTA1 ACTA2 ACTB ACTG1 ACTL6A ACTN1 ACTN2 ACTN3 ACTN4 ACVR1B
ADA ADAM10 ADAM17 ADAM23 ADAM9 ADAMTS1 ADAR ADCY1 ADCY10 ADCY2 ADCY3 ADCY4 ADCY5 ADCY6 ADCY7 ADCY8 ADCY9 ADGRA2 ADGRA3 ADSL AFAP1 AFF2 AFP AGO2 AGPAT2
AGR2 AGRN AJUBA AKT1 AKT1S1 AKT2 AKT3 ALB ALCAM ALDH18A1 ALDH1A1 ALDH1A3 ALDH3A1 ALG1 ALG11 ALG1L1P ALG1L2 ALG2 ALK ALLC AMBP AMFR AMH ANG ANGPT1
ANGPT2 ANGPT4 ANGPTL2 ANGPTL4 ANKFY1 ANKHD1 ANKRD1 ANKRD17 ANKRD22 ANKRD28 ANKRD50 ANKRD52 ANKS1A ANKS1B ANKS6 ANPEP ANTXR1 ANXA2 ANXA5 AOX1 APAF1 APBB1IP APC APC2 APEH
APOE APP AQP3 AR ARAF AREG ARF1 ARF3 ARF4 ARF5 ARF6 ARHGAP15 ARHGAP29 ARHGAP35 ARHGAP5 ARHGEF1 ARHGEF11 ARHGEF12 ARHGEF15 ARHGEF16 ARHGEF19 ARHGEF2 ARHGEF25 ARHGEF26 ARHGEF28
ARHGEF3 ARHGEF35 ARHGEF40 ARHGEF5 ARID1A ARID2 ARL1 ARL10 ARL11 ARL13B ARL14 ARL15 ARL16 ARL17A ARL17B ARL3 ARL4A ARL4C ARL4D ARL5A ARL5B ARL5C ARL6 ARL8A ARL8B
ARL9 ARPC1A ARPC5 ARV1 ASAP1 ASB14 ASPSCR1 ASTN2 ASZ1 ATAD2B ATCAY ATF1 ATF3 ATG5 ATG7 ATM ATOH1 ATOH7 ATP12A ATP13A2 ATP13A3 ATP13A4 ATP13A5 ATP1A2 ATP2C1
ATP4A ATP7A ATP7B ATR ATRX ATXN2 ATXN2L AURKA AUTS2 AXIN1 AXIN2 AXL AZI2 B2M B4GALNT1 BAD BAG1 BAP1 BARX2 BAZ1A BAZ1B BAZ2A BAZ2B BCAR1 BCAR3
BCL10 BCL2A1 BCL2L1 BCL2L11 BCL2L12 BCL2L2 BCL3 BCL9 BCR BDNF BECN1 BGN BICC1 BIRC2 BIRC3 BIRC5 BIRC6 BIRC7 BLK BLNK BMI1 BMP1 BMP10 BMP15 BMP2
BMP3 BMP4 BMP5 BMP6 BMP7 BMP8A BMP8B BNIP3 BOLA2 BOLA2B BPTF BRAF BRCA1 BRCA2 BRD2 BRD3 BRD4 BRD8 BRDT BRMS1 BRMS1L BSCL2 BSG BTC BTK
BTRC BUB1B-PAK6 C19orf48P C1QBP C1R C1S C4A C4B C5 C8B CA9 CALB2 CALCA CALCR CALN1 CALU CAMK2B CAMKV CAP2 CAPZA2 CARD10 CARD11 CARTPT CASK CASKIN1
CASKIN2 CASP1 CASP2 CASP3 CASP7 CASP8 CASP9 CASR CAT CAV1 CAV2 CAV3 CAVIN1 CBFA2T2 CBFA2T3 CBL CBLB CBLC CBLL1 CCDC141 CCDC6 CCKBR CCL2 CCL5 CCN1
CCN2 CCN3 CCNA2 CCNB1 CCNB2 CCND1 CCND2 CCND3 CCNE1 CCNE2 CCNG1 CCR2 CCR4 CD109 CD151 CD19 CD22 CD24 CD247 CD274 CD276 CD28 CD33 CD34 CD4
CD40 CD40LG CD44 CD47 CD59 CD63 CD68 CD74 CD80 CD81 CD82 CD86 CD9 CDC20B CDC25A CDC25C CDC34 CDC37 CDC37L1 CDC42 CDCP1 CDH1 CDH10 CDH11 CDH13
CDH15 CDH17 CDH2 CDH3 CDH5 CDH8 CDH9 CDHR4 CDK1 CDK2 CDK4 CDK6 CDKN1A CDKN1B CDKN1C CDKN2A CDKN2B CDKN2C CDKN3 CDON CEACAM21 CEACAM5 CELSR1 CENPW CEP70
CERS1 CERS2 CETN1 CETN2 CFL1 CFL2 CFLAR CFP CFTR CHD8 CHEK1 CHEK2 CHGA CHKA CHKB CHL1 CHM CHMP3 CHRNA1 CHRNA10 CHRNA2 CHRNA3 CHRNA4 CHRNA5 CHRNA6
CHRNA9 CHRNB1 CHRNB2 CHRNB3 CHRNB4 CHRND CHRNE CHRNG CHST14 CIITA CISH CIT CLDN1 CLDN2 CLDN4 CLDN7 CLEC11A CLEC16A CLEC2A CLIC1 CLIC2 CLIC3 CLIC4 CLIC5 CLIC6
CLIP4 CLK3 CLMN CLSTN2 CLTC CMTM3 CMTM7 CMTM8 CNKSR1 CNKSR2 CNKSR3 CNR1 CNTN4 CNTNAP2 COBLL1 COL12A1 COL18A1 COL1A1 COL1A2 COL2A1 COL4A2 COP1 CORIN CORO1C COX8A
CPLANE2 CREB1 CREBBP CRIP1 CRIP2 CRIP3 CRK CRKL CSE1L CSF1 CSF1R CSF2 CSF3 CSK CSMD1 CSNK2B CSPG4 CSRP1 CSRP2 CSRP3 CTAG1A CTAG1B CTLA4 CTNNA1 CTNNB1
CTNND1 CTSB CTSD CTSF CTSL CTTN CTTNBP2 CUL2 CUX1 CXCL1 CXCL10 CXCL12 CXCL8 CXCR1 CXCR2 CXCR4 CYBB CYCS CYP17A1 CYP19A1 CYP1A1 CYP3A4 CYTIP DAB1 DAB2
DACH2 DAPK3 DAXX DCBLD2 DCLK1 DCN DCTN1 DCUN1D1 DCUN1D2 DCUN1D3 DCUN1D4 DCX DDR1 DDR2 DDX41 DDX53 DDX54 DECR1 DERL1 DERL2 DERL3 DGCR8 DHCR7 DHFR DIABLO
DICER1 DIRAS1 DIRAS2 DIRAS3 DKK1 DKK3 DLEC1 DLG5 DLGAP1 DLGAP2 DLK1 DLL1 DLL3 DLL4 DMC1 DMD DNA2 DNAJA3 DNAJC10 DNAJC27 DNAJC6 DNM1 DNM2 DNMBP DNMT1
DNMT3A DNTT DOCK1 DOCK3 DOCK4 DOCK5 DOCK6 DOCK7 DOK1 DOK2 DOK3 DOK4 DOK5 DOK6 DOK7 DPP4 DPYD DROSHA DRP2 DSG1 DSG2 DSP DST DSTN DUSP1
DUSP10 DUSP12 DUSP2 DUSP28 DUSP4 DUSP5 DUSP6 DUSP7 DUSP9 DVL1 DVL2 DVL3 DYRK1A DYTN E2F1 E2F2 E2F3 E2F4 E2F5 E2F6 E2F7 E2F8 ECT2 ECT2L EDN1
EDNRB EEA1 EEF2 EFEMP1 EFNA1 EFNA2 EFNA3 EFNA4 EFNA5 EFNB1 EFNB2 EFNB3 EGF EGFLAM EGFR EGR1 EHBP1 EHBP1L1 EHF EIF2AK3 EIF4E EIF4EBP1 EIF4G1 EIF4G2 EIF4G3
EIF5B ELANE ELN ELOB ELOC EML4 ENAH ENG ENO1 ENO2 EP300 EPAS1 EPB41 EPB41L1 EPCAM EPGN EPHA1 EPHA10 EPHA2 EPHA3 EPHA4 EPHA5 EPHA6 EPHA7 EPHA8
EPHB1 EPHB2 EPHB3 EPHB4 EPHB6 EPO EPOR EPPK1 EPS15 EPS15L1 EPS8 EPS8L2 ERAS ERBB2 ERBB3 ERBB4 ERCC1 EREG ERLEC1 ERRFI1 ERVW-1 ESR1 ESR2 ESS2 ETF1
ETNK1 ETNK2 ETS1 ETS2 EVPL EVPLL EWSR1 EYA1 EYA2 EYA3 EYA4 EYS EZH2 EZR F10 F11R F2 F3 FADD FAM174C FAP FAS FASLG FASN FAT1
FAT4 FBXO40 FBXW7 FCGR1A FCGR1BP FCGRT FERMT1 FES FGF1 FGF10 FGF11 FGF12 FGF13 FGF16 FGF17 FGF18 FGF19 FGF2 FGF20 FGF21 FGF22 FGF23 FGF3 FGF4 FGF5
FGF6 FGF7 FGF8 FGF9 FGFR1 FGFR2 FGFR3 FGFR4 FGFRL1 FGR FH FHIT FHL2 FKBP10 FKBP11 FKBP14 FKBP15 FKBP1A FKBP1B FKBP1C FKBP2 FKBP3 FKBP4 FKBP5 FKBP6
FKBP7 FKBP8 FKBP9 FKTN FLCN FLNA FLNB FLNC FLT1 FLT3 FLT3LG FLT4 FMN1 FMN2 FMNL1 FMNL2 FMOD FMR1 FN1 FNDC3A FNDC3B FOLH1 FOS FOSL1 FOSL2
FOXA1 FOXA2 FOXC1 FOXC2 FOXD1 FOXF1 FOXK1 FOXK2 FOXL1 FOXM1 FOXN1 FOXO1 FOXO3 FOXP1 FOXP2 FOXP3 FOXQ1 FRAT1 FRAT2 FRMPD2 FRS2 FRS3 FRZB FSCN1 FST
FSTL1 FURIN FUT4 FUT8 FYN FZD1 FZD2 FZD3 FZD4 FZD5 FZD6 FZD7 FZD8 FZD9 FZR1 G6PC2 GAB1 GAB2 GAB3 GAB4 GABPB2 GABRA4 GABRB3 GAK GAPDH
GAS2 GAS2L1 GAS2L2 GAS2L3 GAS6 GAST GATA2 GATA3 GATA4 GATA5 GATA6 GCG GDF1 GDF10 GDF11 GDF15 GDF2 GDF3 GDF5 GDF6 GDF7 GDF9 GDNF GEM GFAP
GFER GGA1 GGA2 GGA3 GGT1 GGT2P GGTLC3 GHR GIPC1 GIPC2 GIPC3 GJA1 GJA5 GKN2 GLI1 GLI2 GLI3 GLIS2 GLMN GNA11 GNAQ GNAS GNG12 GOPC GPC1
GPC3 GPN2 GPR39 GPRC5A GPRC6A GPT GRAP GRAP2 GRAPL GRB10 GRB14 GRB2 GRB7 GRID2IP GRIP1 GRIP2 GRM1 GRM2 GRM3 GRM4 GRM5 GRM6 GRM7 GRM8 GSK3A
GSK3B GSPT1 GSTP1 GTF2A2 GTPBP4 GUCY1A1 GUCY1A2 GUCY1B1 GUCY2C GUCY2D GUCY2F GUK1 GYS1 GYS2 GZMB GZMM H2AX H3-3A H3-3B H3-7 H4C1 H4C11 H4C12 H4C13 H4C14
H4C15 H4C16 H4C2 H4C3 H4C4 H4C5 H4C6 H4C8 H4C9 HACE1 HAS2 HBEGF HBG1 HCCS HCK HDAC1 HDAC2 HDAC4 HDAC6 HDGF HEATR3 HELZ2 HES1 HEY1 HEYL
HGF HGFAC HGS HHAT HIF1A HIVEP3 HK1 HLF HMCN1 HMCN2 HMGA2 HMGB1 HMMR HMOX1 HMOX2 HNF1A HNF4A HOXD10 HP HPGDS HPN HPSE HPX HRAS HSP90AA1
HSP90AB1 HSP90B1 HSPA1A HSPA4 HSPA5 HSPA8 HSPB1 HSPB2 HSPB3 HSPBP1 HSPG2 HTR3A HTR3B HTR3C HTR3D HTR3E HTT HUNK ICA1 ICAM1 ID1 IDH1 IDH2 IFNG IGDCC3
IGF1 IGF1R IGF2 IGF2BP1 IGF2BP3 IGF2R IGFBP1 IGFBP2 IGFBP3 IGFBP4 IGFBP5 IGFBP7 IGHV3-11 IGHV3-15 IGHV3-43D IGHV4-38-2 IGLL5 IGSF9B IHH IKBKG IL10 IL11 IL13 IL15 IL16
IL17A IL1A IL1B IL1R1 IL1RAPL1 IL2 IL3 IL32 IL4 IL6 IL6R IL7 ILK ILKAP INF2 INHA INHBA INHBB INHBC INHBE INPP4B INPP5B INPP5D INPP5E INPP5J
INPP5K INPPL1 INS INS-IGF2 INSR INSRR INTS2 IP6K1 IP6K3 IPCEF1 IQGAP1 IQSEC1 IRF1 IRS1 IRS2 IRS4 ITGA1 ITGA2 ITGA2B ITGA3 ITGA4 ITGA5 ITGA6 ITGA7 ITGA8
ITGA9 ITGAE ITGAL ITGAM ITGAV ITGAX ITGB1 ITGB2 ITGB3 ITGB4 ITGB5 ITGB6 ITGB7 ITGB8 ITGBL1 ITK ITPKB ITPKC ITSN1 ITSN2 JAG1 JAG2 JAK1 JAK2 JAK3
JARID2 JUN JUNB JUND JUP KALRN KANK2 KAT2B KCND2 KCNJ16 KCNMA1 KCTD7 KDELR2 KDM1A KDM5A KDM5B KDM5C KDM6A KDM6B KDR KEAP1 KIAA1614 KIAA1755 KIDINS220 KIF13A
KIF13B KIF16B KIF1C KIF20A KIF3A KIF5B KIF6 KIFC3 KIRREL1 KIT KITLG KLF2 KLF4 KLF5 KLF6 KLK3 KMT2B KMT2C KMT2D KPNB1 KRAS KRT14 KRT17 KRT18 KRT19
KRT5 KRT7 KRT8 KRT80 L1CAM LAMA1 LAMA2 LAMA3 LAMA4 LAMA5 LAMB1 LAMB2 LAMB3 LAMC1 LAMC2 LAMC3 LAMP1 LAPTM4B LATS2 LBX1 LCK LCP1 LCP2 LDHA LDLR
LEF1 LEFTY1 LEFTY2 LEP LGALS3 LGR4 LGR5 LIF LIFR LIG3 LIG4 LIMA1 LIMD2 LIN28A LIN28B LIPI LMAN2L LMNA LNPEP LNX1 LNX2 LONRF2 LONRF3 LOX LOXL2
LPAR1 LRGUK LRIG1 LRIG2 LRIG3 LRIT1 LRIT3 LRP5 LRP6 LRRC15 LRRC3 LRRC3B LRRC3C LRRC59 LRRC8E LRRK1 LRRK2 LTB4R2 LTBR LUM LYN LYVE1 MACC1 MACF1 MAG
MAGEA3 MAGEC2 MAGI3 MAMSTR MAP1LC3B MAP2K1 MAP2K2 MAP2K3 MAP2K4 MAP2K5 MAP2K7 MAP3K14 MAP3K15 MAP3K5 MAP3K6 MAPK1 MAPK11 MAPK12 MAPK13 MAPK14 MAPK15 MAPK3 MAPK4 MAPK6 MAPK7
MAPK8 MAPK9 MARK2 MATK MBP MC1R MCAM MCF2 MCF2L MCF2L2 MCL1 MCM7 MCOLN1 MDK MDM2 MECP2 MED12 MED15 MEF2A MEF2C MEF2D MELK MEOX2 MGMT MIB1
MIB2 MICAL1 MICAL2 MICAL3 MICALL1 MICALL2 MIF MITF MKI67 MLANA MLC1 MLH1 MMACHC MME MMP1 MMP10 MMP11 MMP13 MMP14 MMP15 MMP16 MMP17 MMP2 MMP25 MMP27
MMP3 MMP7 MMP8 MMP9 MMUT MOSPD1 MOSPD3 MPDZ MPI MPP1 MPP2 MPP3 MPP4 MPP7 MPRIP MRAP MRAS MRPL16 MRPL55 MSH2 MSH6 MSI1 MSLN MSN MSRB1
MSRB2 MSRB3 MST1 MST1R MSTN MTDH MTOR MTPN MUC1 MUC16 MUC20 MUC4 MUC5AC MUSK MYB MYC MYCBP2 MYCN MYD88 MYF5 MYF6 MYL1 MYL11 MYO10 MYO1B
MYO6 MYO9A MYO9B MYOD1 MYOF MYOG MYSM1 NANOG NAPSA NCAM1 NCK1 NCK2 NCKAP1 NCOA3 NCOA4 NCS1 NECTIN3 NECTIN4 NEDD4 NEDD8 NEDD9 NEK2 NES NET1 NF1
NF2 NFAT5 NFE2L2 NFKB2 NFKBIA NFYA NFYB NGEF NGF NGFR NHERF1 NHERF2 NHERF4 NID1 NIM1K NKX2-1 NKX2-5 NKX3-1 NLE1 NLGN1 NLGN3 NLGN4X NLRP10 NLRP3 NME1
NME8 NMRK1 NMRK2 NOD1 NODAL NOS1 NOS3 NOTCH1 NOTCH2 NOTCH3 NOTCH4 NOX4 NPM1 NPR1 NPR2 NPR3 NQO1 NR0B2 NR2F2 NR3C1 NRAS NRCAM NRG1 NRP1 NRP2
NRROS NRXN1 NT5E NTF3 NTF4 NTPCR NTRK1 NTRK2 NTRK3 NUCLEOLIN NUMB NUMBL NYX OCLN OCRL ODC1 OGT OLIG2 OS9 OSM OSMR P4HA2 PAG1 PAIP1 PAK1
PAK2 PAK3 PAK4 PAK5 PALS1 PALS2 PAPLN PARD3 PARD3B PARD6A PARD6B PARD6G PARK7 PARP1 PASK PATJ PAX2 PAX3 PAX4 PAX5 PAX7 PAX8 PBRM1 PCBD2 PCBP1
PCDH10 PCDHB4 PCDHB5 PCSK4 PCSK9 PDCD1 PDCD1LG2 PDCD4 PDGFA PDGFB PDGFC PDGFD PDGFRA PDGFRB PDGFRL PDK1 PDLIM4 PDLIM7 PDP1 PDP2 PDPK1 PDPN PDZD11 PDZD2 PDZD7
PDZK1 PDZRN3 PDZRN4 PEBP1 PECAM1 PEG3 PERP PFKFB4 PGBD5 PGF PGK1 PGR PHB1 PHF10 PHLPP1 PHLPP2 PI3 PI4KA PI4KB PIAS3 PIDD1 PIGA PIK3C2A PIK3C2B PIK3C2G
PIK3C3 PIK3CA PIK3CB PIK3CD PIK3CG PIK3R1 PIK3R2 PIK3R3 PIM1 PIM2 PIM3 PIP5K1A PIP5K1B PITX2 PKDREJ PKLR PKM PKMYT1 PKP1 PKP3 PLA2G4A PLAT PLAU PLAUR PLCB1
PLCB2 PLCB3 PLCB4 PLCD1 PLCD3 PLCD4 PLCE1 PLCG1 PLCG2 PLCH1 PLCH2 PLCL1 PLCL2 PLCZ1 PLD1 PLEC PLEK PLEKHG4 PLEKHG4B PLG PLGLB1 PLK1 PLS1 PLS3 PLXNA1
PLXNA2 PLXNA3 PLXNA4 PLXNB1 PLXNB2 PLXNB3 PLXNC1 PLXND1 PMEL POC1A POC1B PODXL POM121 POSTN POTEF POU5F1 PP2D1 PPARG PPEF1 PPEF2 PPIC PPIG PPL PPM1A PPM1B
PPM1D PPM1E PPM1F PPM1G PPM1K PPM1L PPM1N PPP1CA PPP1CB PPP1CC PPP1R12A PPP2CA PPP2CB PPP2R5A PPP2R5B PPP2R5C PPP2R5D PPP2R5E PPP3CA PPP3CB PPP3CC PPP4C PPP5C PPP5D1P PPP6C
PPTC7 PRCC PRDM10 PRF1 PRKAA1 PRKAA2 PRKAB1 PRKAB2 PRKACA PRKACB PRKACG PRKCA PRKDC PRKG1 PRKN PRKX PRL PRNP PRODH2 PROM1 PROX1 PRSS8 PSCA PSD4 PSMC6
PTCH1 PTCHD1 PTEN PTF1A PTGER4 PTGS2 PTHLH PTK2 PTK2B PTK6 PTK7 PTN PTPA PTPN1 PTPN11 PTPN12 PTPN13 PTPN14 PTPN18 PTPN2 PTPN20 PTPN21 PTPN22 PTPN23 PTPN3
PTPN4 PTPN5 PTPN6 PTPN7 PTPN9 PTPRA PTPRB PTPRC PTPRD PTPRE PTPRF PTPRG PTPRH PTPRJ PTPRK PTPRM PTPRN PTPRN2 PTPRO PTPRQ PTPRR PTPRS PTPRT PTPRU PTPRZ1
PTS PUM1 PUM2 PVR PXN RAB11A RAB11B RAB12 RAB14 RAB25 RAB2A RAB2B RAB39A RAB39B RAB42 RAB4A RAB4B RAB5A RAB7A RAB7B RABGEF1 RABL2A RABL2B RAC1 RAC2
RAC3 RACK1 RAD51 RAD51B RAD51C RAD51D RAF1 RAG2 RAI14 RALA RALB RALGDS RALGPS1 RALGPS2 RANBP10 RANBP9 RAP1A RAP1B RAP2A RAP2B RAP2C RAPGEF1 RAPH1 RASA1 RASA2
RASA3 RASA4 RASA4B RASAL1 RASD1 RASD2 RASGEF1B RASGRF1 RASGRF2 RASGRP1 RASGRP2 RASGRP3 RASGRP4 RASL10A RASL10B RASL11A RASL11B RASL12 RASSF1 RB1 RBPJ RCHY1 RDX RECK REL
RELA REM1 REM2 REN RERG RERGL RESP18 RET RGCC RGS1 RGS10 RGS11 RGS12 RGS13 RGS14 RGS16 RGS17 RGS18 RGS19 RGS2 RGS20 RGS21 RGS3 RGS4 RGS5
RGS6 RGS7 RGS8 RGS9 RHBDL3 RHD RHEB RHEBL1 RHOA RHOB RHOBTB1 RHOBTB2 RHOBTB3 RHOC RHOD RHOF RHOG RHOH RHOJ RHOQ RHOT1 RHOT2 RHOU RHOV RICTOR
RIPK4 RIT1 RIT2 RNASEL RND1 RND2 RND3 RNF115 RNF123 RNF41 RNMT RO60 ROBO1 ROCK1 ROR1 ROR2 RORA ROS1 RPL10 RPL10L RPS27A RPS6 RPS6KA1 RPS6KA2 RPS6KA3
RPS6KB1 RPS6KB2 RPSA RPTOR RRAD RRAS RRAS2 RRM1 RSPO1 RTKN RTN4R RUNX1T1 RUNX2 RUNX3 RYK S100A16 S100A4 S100A8 S1PR1 SACK1B SAG SAMD5 SAMSN1 SASH1 SASH3
SCAMP3 SCRIB SDAD1 SDC1 SDC3 SDC4 SDCBP SDHB SDHC SDK1 SDK2 SEC23A SEC61B SELE SELL SELP SEMA3A SEMA3B SEMA3C SEMA3D SEMA3E SEMA3F SEMA3G SEMA4A SEMA4B
SEMA4C SEMA4D SEMA4F SEMA4G SEMA5A SEMA5B SEMA6A SEMA6B SEMA6C SEMA6D SEMA7A SEPHS1 SEPHS2 SERPINA1 SERPINB5 SERPINE1 SERPINE2 SESTD1 SETD1A SETD1B SETD2 SF3B2 SFN SFRP1 SFRP2
SFRP4 SFRP5 SGK1 SGK3 SH2B1 SH2B2 SH2D1A SH2D1B SH2D2A SH3BP4 SH3GL1 SH3GL2 SH3GL3 SH3KBP1 SH3PXD2A SH3PXD2B SHANK1 SHANK2 SHB SHC1 SHC2 SHC3 SHC4 SHH SHROOM3
SIGLEC1 SIL1 SIRT1 SIRT6 SIRT7 SIX1 SIX4 SKP1 SKP2 SLAMF1 SLC11A1 SLC11A2 SLC25A16 SLC27A3 SLC2A1 SLC2A14 SLC2A2 SLC2A3 SLC2A4 SLC2A9 SLC34A2 SLC39A14 SLC67A1 SLC7A11 SLC7A5
SLC9A1 SLC9A9 SLC9C1 SLCO1B1 SLCO1B3 SLCO1B7 SLCO1C1 SLIT1 SLIT2 SLIT3 SMAD2 SMAD3 SMAD4 SMAD6 SMAD7 SMARCA4 SMARCB1 SMC1A SMG1 SMO SMPD1 SMTN SMTNL1 SMTNL2 SMUG1
SMYD3 SNAI1 SNAI2 SNAPIN SNCA SND1 SNX1 SNX2 SOCS1 SOCS2 SOCS3 SOCS4 SOCS5 SOCS6 SOD1 SOS1 SOS2 SOX10 SOX17 SOX2 SOX4 SOX9 SP1 SP3 SP5
SP7 SPARC SPDYA SPECC1 SPECC1L SPHK1 SPINT1 SPINT2 SPOCK3 SPP1 SPRED1 SPRY1 SPRY2 SPRY4 SPSB1 SPSB2 SPSB3 SPSB4 SPTB SPTBN1 SPTBN2 SPTBN4 SPTBN5 SQSTM1 SRC
SREBF1 SRF SRP14 SRP72 SRP9 SRSF1 SSH1 SSH2 SST SSTR1 SSTR2 SSTR4 SSX2 ST14 ST3GAL4 ST7 ST8SIA1 STAM STAM2 STAT1 STAT2 STAT3 STAT4 STAT5A STAT5B
STAT6 STC1 STK11 STK40 STMN1 STUB1 STYK1 SUCLG2 SUFU SULF1 SUZ12 SYK SYNE1 SYNE2 SYNGAP1 SYNJ1 SYNJ2 SYNJ2BP SYP TAB1 TACSTD2 TAF7 TAF7L TAGLN2 TAMALIN
TANC1 TAS1R1 TAS1R2 TAS1R3 TAS2R1 TAT TBKBP1 TBX1 TBX2 TBX3 TCF4 TEAD1 TEC TEK TERT TESK1 TESK2 TFAP2A TFCP2 TFE3 TFEB TFG TFPI2 TFR2 TFRC
TG TGFA TGFB1 TGFB1I1 TGFB2 TGFB3 TGFBI TGFBR1 TGFBR2 TGM2 THAP9 THBS1 THBS2 THPO THSD4 THY1 TIAM1 TIE1 TIGAR TIMELESS TIMP1 TIMP2 TIMP3 TJP1 TLE2
TLE3 TLE6 TLR1 TLR10 TLR2 TLR3 TLR4 TLR5 TLR6 TLR7 TLR8 TLR9 TM4SF1 TMED10 TMEM185A TMF1 TMPRSS13 TMPRSS2 TNF TNFRSF10A TNFRSF10B TNFRSF11B TNFRSF12A TNFRSF13C TNFRSF1A
TNFRSF4 TNFRSF8 TNFRSF9 TNFSF10 TNFSF11 TNK2 TNKS2 TNS1 TNS2 TNS3 TNS4 TONSL TOP1 TOP2A TP53 TP53RK TP63 TPBG TPCN1 TPM1 TPM3 TPM4 TPR TPTE TPTE2
TRAF1 TRAF3 TRAF6 TRAF7 TRAIP TRAP1 TRIB1 TRIB2 TRIB3 TRIM23 TRIO TRRAP TSC1 TSC2 TSG101 TSPAN1 TSPAN3 TSPAN8 TSSK1B TSSK2 TSSK3 TSSK4 TSSK6 TTC28 TTN
TWIST1 TWIST2 TXK TXN TXNIP TYK2 TYMS TYR TYRO3 TYROBP TYRP1 UACA UAP1 UAP1L1 UBA52 UBB UBC UBE2A UBE2B UBE2C UBE2D1 UBE2D2 UBE2D3 UBE2D4 UBE2E1
UBE2E2 UBE2E3 UBE2G1 UBE2I UBE2J1 UBE2K UBE2L3 UBE2L6 UBE2N UBE2O UBE2R2 UBE2S UBE2T UBE2U UBE2W UBE2Z UBE3A UCK1 UCK2 UCKL1 UCP3 UGP2 UNG UROD USH1C
USH1G USH2A USP32 USP8 UTRN VAPA VAPB VASN VASP VAV1 VAV2 VAV3 VCAM1 VCAN VCL VDR VEGFA VEGFB VEGFC VEGFD VEPH1 VHL VIM VPREB1 VPS13B
VPS33B VPS35 VRK2 VTN VWA7 VWF WAS WASL WDFY2 WDR38 WDR64 WDTC1 WEE1 WEE2 WHRN WIF1 WNT1 WNT10A WNT10B WNT11 WNT16 WNT2 WNT2B WNT3 WNT3A
WNT4 WNT5A WNT5B WNT6 WNT7A WNT7B WNT8A WNT9A WNT9B WT1 WWOX WWTR1 XIAP XPO5 XRCC3 YAP1 YBX1 YES1 YWHAB YWHAE YWHAG YWHAH YWHAQ YWHAZ YY1
YY2 ZACN ZAP70 ZBTB10 ZBTB4 ZEB1 ZEB2 ZFYVE1 ZFYVE19 ZHX2 ZNF217 ZNF622
